Organism: Rattus norvegicus
Source: Gene Ontology annotations
Aspect: molecular function
Evidence codes: IDA direct assay; IEA electronic annotation; ISO sequence orthology; ISS sequence or structural similarity

Genes annotated directly (5):
- Dpep1 (dipeptidase 1): enables, ISS; ISO
- Gpaa1: contributes to, ISO | enables, IEA; ISO
- Pigt: enables, IEA; ISO
- Pigu: contributes to, ISO | enables, IEA; ISO
- Thy1 (Thy-1 cell surface antigen): enables, IDA PMID:16257296

GO term: GPI anchor binding
Binding to a glycosylphosphatidylinositol anchor. GPI anchors serve to attach membrane proteins to the lipid bilayer of cell membranes.
Identifier: GO:0034235
Synonyms: glycosylphosphatidylinositol binding
Parent terms: is a phospholipid binding; is a glycolipid binding
